Organism: Xenopus laevis
Source: Gene Ontology annotations
Aspect: biological process
Evidence codes: IEA electronic annotation; ISS sequence or structural similarity

Genes annotated directly (3):
- slc25a23.L (solute carrier family 25 member 23 L homeolog): acts upstream of or within, IEA
- slc25a24.L (solute carrier family 25 member 24 L homeolog): acts upstream of or within, ISS
- slc25a24.S (solute carrier family 25 member 24 S homeolog): acts upstream of or within, ISS

Further genes annotated to more specific terms (19):
- calhm1.L (calcium homeostasis modulator 1 L homeolog)
- calhm1.S (calcium homeostasis modulator 1 S homeolog)
- calhm2.L (calcium homeostasis modulator 2 L homeolog)
- calhm2.S (calcium homeostasis modulator 2 S homeolog)
- calhm3.L (calcium homeostasis modulator 3 L homeolog)
- calhm3.S (calcium homeostasis modulator 3 S homeolog)
- calhm4.L (calcium homeostasis modulator family member 4 L homeolog)
- calhm4.S (calcium homeostasis modulator family member 4 S homeolog)
- calhm5.S (calcium homeostasis modulator family member 5 S homeolog)
- calhm6.L (calcium homeostasis modulator family member 6 L homeolog)
- lrrc8e.L (leucine rich repeat containing 8 VRAC subunit E L homeolog)
- slc17a9.L (solute carrier family 17 member 9 L homeolog)
- slc17a9.S (solute carrier family 17 member 9 S homeolog)
- slc25a4.L (solute carrier family 25 member 4 L homeolog)
- slc25a4.S (solute carrier family 25 member 4 S homeolog)
- slc25a42.S (solute carrier family 25 member 42 S homeolog)
- slc25a47.L (solute carrier family 25 member 47 L homeolog)
- slc25a5.L (solute carrier family 25 member 5 L homeolog)
- slc25a5.S (solute carrier family 25 member 5 S homeolog)

GO term: adenine nucleotide transport
The directed movement of adenine nucleotides, ATP, ADP, and/or AMP, into, out of or within a cell, or between cells, by means of some agent such as a transporter or pore.
Identifier: GO:0051503
Parent terms: is a purine nucleotide transport
Child terms with annotated genes: ADP transport (6); ATP transport (20); AMP transport (1); cyclic-GMP-AMP transmembrane import across plasma membrane (1)
